Gene set: GOBP_REGULATION_OF_SKELETAL_MUSCLE_CELL_DIFFERENTIATION
Species: Mus musculus
Database: MSigDB 2026.2.Mm, GO biological process
Description: regulation of skeletal muscle cell differentiation
Exact source: GO:2001014

Members (26):
Akirin1, Bmal1, Capn3, Cyp26b1, Ddx17, Ddx5, Ephb1, Gpc1, Kat8, Klhl41, Mcub, Mef2c, Mir669a-2, Mir669a-3, Mir675, Mstn, Myocd, Nln, Nr1d2, Rbfox1, Rbm24, S100b, Six1, Six4, Tbx1,
Uqcc2
